CDK3-CCNE1
Homo sapiens, PTMsigDB

Category: kinase substrate sites from in vitro kinase-to-phosphosite screens

Substrates and sites (70):
- ADD1 (adducin 1): S465
- AFAP1 (actin filament associated protein 1): S264
- AKAP13 (A-kinase anchoring protein 13): S2708
- APC (APC regulator of Wnt signaling pathway): S999
- ARHGEF18 (Rho/Rac guanine nucleotide exchange factor 18): S575
- ARID1A (AT-rich interaction domain 1A): S363
- BAG6 (BAG cochaperone 6): S1147
- C9orf40 (chromosome 9 open reading frame 40): S67
- CAMSAP2 (calmodulin regulated spectrin associated protein family member 2): S1292
- CCDC86 (coiled-coil domain containing 86): S91; S102
- CENPF (centromere protein F): T144
- CTSB (cathepsin B): S216
- DBNL (drebrin like): S232
- DCTPP1 (dCTP pyrophosphatase 1): S85
- DGCR8 (DGCR8 microprocessor complex subunit): S377
- DUT (deoxyuridine triphosphatase): S99
- DYNC1LI1 (dynein cytoplasmic 1 light intermediate chain 1): S207
- EEF1D (eukaryotic translation elongation factor 1 delta): S162
- GANAB (glucosidase II alpha subunit): S58
- GIGYF2 (GRB10 interacting GYF protein 2): T188
- H1-4 (H1.4 linker histone, cluster member): T18
- HNRNPD (heterogeneous nuclear ribonucleoprotein D): S190
- HNRNPK (heterogeneous nuclear ribonucleoprotein K): S260
- HNRNPM (heterogeneous nuclear ribonucleoprotein M): S662
- HSP90B1 (heat shock protein 90 beta family member 1): S552
- HSPA4 (heat shock protein family A (Hsp70) member 4): T538
- HSPA8 (heat shock protein family A (Hsp70) member 8): S85
- LIG1 (DNA ligase 1): S21; S46
- LIMCH1 (LIM and calponin homology domains 1): S908
- MAPK1IP1L (mitogen-activated protein kinase 1 interacting protein 1 like): S15
- MARCKS (myristoylated alanine rich protein kinase C substrate): S26; S27
- MCM2 (minichromosome maintenance complex component 2): S27
- MIOS (meiosis regulator for oocyte development): S766
- MLF2 (myeloid leukemia factor 2): S238
- MPZL1 (myelin protein zero like 1): S86
- MRPL14 (mitochondrial ribosomal protein L14): S49
- MYBBP1A (MYB binding protein 1a): T1161
- MYH9 (myosin heavy chain 9): S1892
- NCOR1 (nuclear receptor corepressor 1): S172
- NOP14 (NOP14 nucleolar protein): S96
- NOP2 (NOP2 nucleolar protein): S728
- NUCLEOLIN (nucleolin multifunctional protein): S563
- NUMA1 (nuclear mitotic apparatus protein 1): T2000
- PCM1 (pericentriolar material 1): S69
- PDIA6 (protein disulfide isomerase family A member 6): S245
- PFKM (phosphofructokinase, muscle): S636
- PHF3 (PHD finger protein 3): S1614
- PHF6 (PHD finger protein 6): S120
- POLR2A (RNA polymerase II subunit A): S1917
- PPA1 (inorganic pyrophosphatase 1): S250
- PPID (peptidylprolyl isomerase D): S5
- PPP1R3D (protein phosphatase 1 regulatory subunit 3D): S46
- PPP4R2 (protein phosphatase 4 regulatory subunit 2): S169
- PRRC2B (proline rich coiled-coil 2B): S907
- PSMC5 (proteasome 26S subunit, ATPase 5): T101
- PSMF1 (proteasome inhibitor subunit 1): S152
- PTPN2 (protein tyrosine phosphatase non-receptor type 2): S304
- RANBP3 (RAN binding protein 3): T295
- RAVER1 (ribonucleoprotein, PTB binding 1): S14
- RCN1 (reticulocalbin 1): T76
- RPRD2 (regulation of nuclear pre-mRNA domain containing 2): S928
- RRM1 (ribonucleotide reductase catalytic subunit M1): S559
- SRRM2 (serine/arginine repetitive matrix 2): S876
- TRIP10 (thyroid hormone receptor interactor 10): T302
- TUBB (tubulin beta class I): T55
- TUBB4B (tubulin beta 4B class IVb): T55
- TXNRD1 (thioredoxin reductase 1): T413
- UBAP2L (ubiquitin associated protein 2 like): S409
- VIRMA (vir like m6A methyltransferase associated): S1578
- WDR62 (WD repeat domain 62): S1070
